# ZNF354C (zinc finger protein 354C)

Organism: Homo sapiens
Source: ChEA3 tissue library, endocrine glands
Content: genes co-expressed with the factor in samples of this tissue

Co-expressed genes (300):
ACSM6, IFT88, TNNI3K, MTMR8, SLC8A3, RANP4, ENSAP1, DNMT3L, RP11-560B16.5, TPM3P9, PCDHB17P, HSPD1P11, GNMT, GARIN1B, OR8B6P, HERC2P7, OR13C3, SYNGR4, PAX3, SPO11, RP3-514P16.1, RPS3AP1, AC098831.4, RP11-366M4.17, OR3A1,
RP11-123M21.2, RPS24P17, HORMAD2, RP11-138H8.4, HMGA1P3, RP13-580B18.2, DRGX, RPL12P34, RP11-1072N2.2, OR8B7P, HNRNPA3P12, PCDHB5, PRG4, GABARAPL3, FHP1, RP11-467L19.8, CXorf58, RP11-603B24.1, SMC1B, DRC7, DDX50P2, RP11-295H24.3, RLN2, RPL23AP62, ACTG1P19,
DBNDD1, CFAP210, RP5-1107A17.2, RPS15AP12, MGAT4EP, AL592183.1, RPL23AP28, CFAP410, RP11-65N13.6, SPEF2, TMEM39A, SPATA22, DDX50, DNAJC5G, PCDHB18P, RP11-6B6.3, RP11-266L9.1, FAUP2, TCP11, RP3-399J4.2, SUGT1P2, HOXD10, TPI1P1, RP11-277P12.6, RP11-129B9.1,
B4GAT1, SLC22A3, RUNX3, NPM1P35, RAD51AP2, ARSG, TEN1, ZDHHC22, DCAF17, RPS24P13, RP11-567M21.3, PAGE2B, RPSAP18, PXDNL, SYCP2, STOX2, C22orf46P, RBM8B, CYLC2, LAMB4, AC108039.1, TP73, C3orf18, FMNL1, HORMAD1,
ANP32BP3, BCOR, RPL6P25, C10orf95, RP11-257K9.8, RP11-149F8.3, FLRT1, CKLF-CMTM1, RPS4XP9, CCR6, GALK2, RP11-307L3.2, RP11-349N19.2, UBTFL9, REEP1, AXDND1, SHC1P2, RP11-177B4.1, SVOP, TMEM109, AC115617.2, BACH2, AADAT, RNF135, MCTS2,
NSD1, BEST2, GTF3C2, ZSCAN23, AL928654.7, AC026248.1, EGLN3, AC008686.1, TERB1, FH, USH1C, CPAP, H2AC1, NPIPB4, IL12B, AL360294.1, POLL, CACNG2, DUX4L19, TNFRSF19, ANGPT4, GCFC2, RPL23AP24, DNAI1, ARHGAP42P5,
FBXO45, TAFA3, MYLIP, TEN1-CDK3, ZNF395, TRIM16, IFT172, NEIL2, SLC6A20, CLN8, LRRC46, RPL5P12, TBCK, LUZP4, PRAME, GABRP, FHIT, NANOGP1, SKOR1, ARFGEF1, CH17-5A7.1, CCNB1IP1, LINC00933, FBXO47, RPS6P21,
IFT74, SUN3, DNAJC21, CTB-159G17.4, TBX6, DNAL1, DCAF4L2, TFB1M, RP1-89D4.1, RP5-890O15.3, CABP4, RPL31P2, TP63, GRHL1, MTND1P32, OFD1, SSR1, NANOS3, ADH6, PNPLA5, APOBEC3G, SRGAP1, ZNF318, MINDY4, CIPC,
CALM2P2, RPS6KL1, DNAH3, RRAGB, ZNF429, TTC17, TTL, NPAP1P3, GOPC, RP5-828K20.1, IMPACT, RP11-29O13.1, TPM4P1, IL10, EXOC6, SLC9A3, RP11-43P5.1, REG3A, C19orf67, RP11-462B18.1, NCR1, ANK3, RP11-680E19.1, RP11-592N21.1, KLRK1,
SEC11A, SUSD5, LRRC37A9P, APELA, SH2D1B, BCAT2, ZNF91, AC009487.6, RPSAP29, ARGFXP2, RRP1B, RPL12P4, CERK, OTC, RPGRIP1, KDM1A, SCGB2A2, B4GALT4, G6PC1, DNAI4, KCNIP4, CCDC28A-AS1, FAABTP, ZNF462, BMPR1A,
LINC03042, SENP7, TLE6, SSUH2, AC104389.2, SIN3A, SALL4, RPSAP74, ZIK1, SARDH, FADS6, GALNT4, NOTCH3, VIL1, COG7, TBC1D3P2, ARHGEF26, PRR16, RNASEH2B, AC073055.2, FLG2, CYSRT1, UCKL1, ATP13A5, LEP,
CCDC158, MRO, ECHDC2, RP11-290O12.1, TUBGCP5, LYPD4, RP1-27O5.3, MAST4, RPSAP53, PMS2P9, EML6, SRSF4, CAMK2B, IL40, FRG1BP, RP11-1113L8.6, ZNF736, SOHLH2, PHAX, KCNK10, SLC15A2, DNAI7, UBR2, ACADSB, SCN11A
